Gene list: PMC6938365-pone.0226733.s019.txt--MAFF MAFF
Species: Homo sapiens
Database: Enrichr library Rummagene transcription factors
Study: PMC6938365
Set type: gene sets mined from supplementary tables of open-access papers
Resource: https://rummagene.com/

Genes (76):
- ITGA11 (integrin subunit alpha 11)
- ADK (adenosine kinase)
- ARG1 (arginase 1)
- FRZB (frizzled related protein)
- ALCAM (activated leukocyte cell adhesion molecule)
- DAPK1 (death associated protein kinase 1)
- EPHA5 (EPH receptor A5)
- RNF32 (ring finger protein 32)
- MTHFD1L (methylenetetrahydrofolate dehydrogenase (NADP+ dependent) 1 like)
- CPNE6 (copine 6)
- KLHL14 (kelch like family member 14)
- BCL6 (BCL6 transcription repressor)
- CALB1 (calbindin 1)
- ARHGEF3 (Rho guanine nucleotide exchange factor 3)
- KHDRBS2 (KH RNA binding domain containing, signal transduction associated 2)
- PLCH1 (phospholipase C eta 1)
- GPR37 (G protein-coupled receptor 37)
- HOMER1 (homer scaffold protein 1)
- ITPR1 (inositol 1,4,5-trisphosphate receptor type 1)
- IQGAP2 (IQ motif containing GTPase activating protein 2)
- GPC3 (glypican 3)
- KDM7A (lysine demethylase 7A)
- PKIB (cAMP-dependent protein kinase inhibitor beta)
- NTM (neurotrimin)
- NRIP1 (nuclear receptor interacting protein 1)
- SLC22A3 (solute carrier family 22 member 3)
- ADRA1D (adrenoceptor alpha 1D)
- LINGO2 (leucine rich repeat and Ig domain containing 2)
- SNTG2 (syntrophin gamma 2)
- CPNE4 (copine 4)
- KLHL4 (kelch like family member 4)
- COL25A1 (collagen type XXV alpha 1 chain)
- SLC2A13 (solute carrier family 2 member 13)
- TFRC (transferrin receptor)
- CTH (cystathionine gamma-lyase)
- CSGALNACT2 (chondroitin sulfate N-acetylgalactosaminyltransferase 2)
- MRO (maestro)
- RREB1 (ras responsive element binding protein 1)
- VSNL1 (visinin like 1)
- NTNG1 (netrin G1)
- CDH12 (cadherin 12)
- CDH8 (cadherin 8)
- RALYL (RALY RNA binding protein like)
- CRTAC1 (cartilage acidic protein 1)
- PHKB (phosphorylase kinase regulatory subunit beta)
- BOC (BOC cell adhesion associated, oncogene regulated)
- CRIM1 (cysteine rich transmembrane BMP regulator 1)
- OSBPL3 (oxysterol binding protein like 3)
- PTPRD (protein tyrosine phosphatase receptor type D)
- IGSF11 (immunoglobulin superfamily member 11)
- MTMR12 (myotubularin related protein 12)
- MEOX2 (mesenchyme homeobox 2)
- IL6R (interleukin 6 receptor)
- CDH13 (cadherin 13)
- LRIG1 (leucine rich repeats and immunoglobulin like domains 1)
- SORL1 (sortilin related receptor 1)
- SLC66A2 (solute carrier family 66 member 2)
- TAFA1 (TAFA chemokine like family member 1)
- FAT1 (FAT atypical cadherin 1)
- RASD2 (RASD family member 2)
- PLK5 (polo like kinase 5 (inactive))
- SMARCA2 (SWI/SNF related BAF chromatin remodeling complex subunit ATPase 2)
- PTPRN2 (protein tyrosine phosphatase receptor type N2)
- SPARCL1 (SPARC like 1)
- ADCY8 (adenylate cyclase 8)
- MTUS2 (microtubule associated scaffold protein 2)
- DPYD (dihydropyrimidine dehydrogenase)
- PIP5K1B (phosphatidylinositol-4-phosphate 5-kinase type 1 beta)
- JUN (Jun proto-oncogene, AP-1 transcription factor subunit)
- ANKRD27 (ankyrin repeat domain 27)
- SLC35F4 (solute carrier family 35 member F4)
- DACT2 (dishevelled binding antagonist of beta catenin 2)
- RNF182 (ring finger protein 182)
- SIDT1 (SID1 transmembrane family member 1)
- KIRREL3 (kirre like nephrin family adhesion molecule 3)
- TPD52L1 (TPD52 like 1)
